Organism: Mus musculus
Source: Enrichr library TRANSFAC and JASPAR PWMs
Set type: genes with a predicted binding motif of a transcription factor near the promoter
Resource: http://jaspar.genereg.net/html/DOWNLOAD/

Genes (596):
1700129C05Rik, 2610524H06Rik, 4921509C19Rik, 4930522H14Rik, 5031410I06Rik, 6430550D23Rik, Abca6, Abca8b, Dcc, Abcc8, Abcd4, Abhd3, Acads, Acadsb, Acat1, Ackr5, Acp5, Acp6, Actr8, Adarb2, Add3, Adgrl4, Adora2b, Adora3, AI464131,
Akap3, Alg10, Amacr, Amigo2, Ang2, Ankrd35, Ankrd44, Anxa2, Ap1ar, Ap4s1, Apip, Arhgef11, Arhgef28, Arhgef7, Arid5a, Arl4a, Armc6, Asxl2, Atad2, Atf7ip2, Atp10a, Atp7b, Atraid, Atrip, AU018091,
B4galnt4, BC013529, BC030476, BC031353, BC061194, BC080695, BC089491, Bcl2l11, Bclaf3, Bpnt1, Bpnt2, Btnl2, C2cd4c, C3ar1, C87977, Ca5b, Caap1, Cacnb4, Camkmt, Capg, Capn3, Cbl, Ccar1, Ccdc12, Ccdc185,
Ccdc34, Ccng2, Ccni, Ccnq, Ccr5, Cd28, Cd59b, Cd79a, Cdc23, Cdc37l1, Cdh20, Cdip1, Cdk1, Celf1, Celf4, Cenpm, Cenpt, Cetn1, Cfl2, Cga, Chaf1b, Chchd1, Chchd10, Chchd2, Chit1,
Chrd, Chuk, Ciroz, Cklf, Clcn3, Cldn2, Clec4b1, Clgn, Clic1, Clic6, Cnnm4, Cntn5, Cntrl, Col17a1, Copz1, Coro2a, Coro7, Cox11, Cpxcr1, Crat, Crem, Crisp4, Crls1, Csdc2, Csn1s2a,
Cst13, Csta1, Csta3, Ct55, Ctnnbip1, Ctxn1, Cxcr6, Cyp19a1, Cyp1a2, Cyp2b23, Cyp2c55, Dclk2, Dctn4, Ddx31, Defb52, Degs1l, Dennd2c, Depdc5, Dgkk, Dhh, Dhx57, Disp2, Dlx1, Dna2, Dnaaf10,
Dnajb2, Dnttip2, Dusp18, DUXBL, Duxbl1, Dyrk1b, E2f5, Ebf2, Edem2, Eid2, Eif1ad3, Eif1ad7, Eif2s3y, Eif4a1, Eif4b, Eif4ebp1, Elavl4, Eloc, Elovl6, Elp6, Enpp3, Enpp4, Epc1, Ergic1, Esp34,
Evi5l, Exosc4, Faap20, Fam216a, Fam24a, FAM47A-PS, Fbxl6, Fbxw8, Fcamr, Fcmr, Fem1b, Ffar2, Fkbp2, Flnb, Flrt1, Folh1, Foxh1, Foxp1, Frat1, Fstl5, G6pc1, Gas7, Gfod2, Glmn, Glrx2,
Gm10220, Gm10665, Gm10670, Gm13040, Gm13057, Gm4922, Gm5142, Gm5622, Gm6654, Gnpda1, Gpn3, Gpt2, Grhl2, Gspt1, Gtf2h4, Gzmf, H1f7, H2-M9, H2-Q6, H2-Q7, H2-Q8, H2-Q9, Hbb-bh2, Hcar2, Hdgfl2,
Hebp2, Hmgcl, Hnrnpm, Hsd17b14, Hsd17b6, Iars1, Iars2, Ier3ip1, Ifi47, Ifit2, Ift74, Ikzf5, IL1F9, Il1rl1, Il21r, Ints10, Irak4, Irf7, Isg15, Itpkb, Jakmip2, Jup, Kank2, Kansl1l, Kansl3,
Katnal2, Kdm1a, Kif11, Kif5b, Kir3dl1, Klf8, Klhl11, Klhl23, Klra19, Klra6, Kpna3, Krt2, Lama4, Laptm4a, Las1l, Lax1, Ldaf1, Ldb1, Ldhb, Dld, Lgals9, Lims1, Liph, Lman1l, Lox,
Lpar4, Lrrc36, Lrrc61, Lrriq4, Lyz3, Macf1, Macroh2a2, Mageb6b1, Magt1, Man2a2, Mapk11, Mas1, Mcm9, Mdp1, Med1, Med27, Melk, Mfap1b, Mgme1, Mindy4, Mki67, Mkrn2os, Mnat1, Mnx1, Mob1b,
Mrnip, Mrpl48, Mrpl51, Mrps16, Mrs2, Msc, Mtmr3, Mtpap, Mtrf1, Mybbp1a, N4bp2l1, Nans, Nbeal2, Ndufb10, Ndufc1, Nek1, Neurod1, Nfam1, Nhlrc3, Nmnat1, Nopchap1, Nos1ap, Nsun3, Nt5c2, Nup43,
Odc1, Odf2l, Odf4, Ogn, Oit3, Olfr908, Oog1, Oprm1, Or10ag57, Or1j13, Or2at4, Or2n1d, Or2t26, Or2w2, Or4a47, Or4d10, Or4g17, Or4l15, Or4p7, Or4q3, Or52ab2, Or52b1, Or52d1, Or5aq7, Or5b3,
Or5p59, Or5p81, Or5t7, Or5w1, Or6k8, Or8h10, Or8k37, Or9g4, ORF61, Otud6a, Oxr1, Pabpn1, Pafah1b2, Pappa2, Paqr4, Park7, Parp1, Parp16, Parp6, Pate8, Pcgf6, Pcid2, Pcmtd1, Pdcd4, Pde8a,
Pde8b, Pdpk1, Pdzrn3, Pfn3, Pgm2, Phb1, Phf23, Pigp, Pkib, Pla2g2f, Plac9, Plekhb1, Plekhg6, Pls3, Pnma5, Pold2, Polr2k, Pom121l2, Pomt1, Ppm1f, Ppp1r15a, Ppp1r16a, Ppp1r42, Prame62, Pramel51,
Prdm1, Prnd, Procr, Proser1, Prpf40b, Prss21, Prss30, Psmb5, Psmd2, Ptp4a2, Ptpn6, Puf60, Pum1, Qrfprl, Rab15, Rab23, Rab29, Rab6a, Rad51ap1, Radx, Ralyl, Rangap1, Rbl2, Rbm47, Rbm8a,
Rbpj, Rccd1, Pan2, Recql4, Reg2, Rexo5, Rhbdl2, Rida, Rimbp3, Ripor2, Rln1, Rmc1, Rnf157, Rnf222, Rorb, Rpl28, Rpl3l, Rps15a, Rraga, Rrp1b, Runx2, Ruvbl1, Ryk, S1pr4, Sae1,
Samt3, Satb1, Sbp, Scamp2, Sclt1, Sdad1, Sdcbp, Sdcbp2, Selenok, Sema4a, Serpinc1, Setdb1, Sf3b1, Sgpp1, Ska3, Skint6, Slc25a13, Slc35f4, Slc35g3, Slc39a14, Slc52a2, Slc68a2, Slc7a9, Slit2, Smad3,
Smarca2, Smarca4, Sned1, Snx10, Socs2, Socs3, Sod2, Sord, Spata33, Spdl1, Speer4a1, Speer4a2, Speer4b, Speer4e1, Speg, Spidr, Spsb2, Sptlc1, Srp19, Srpk1, Srr, St3gal3, Sult3a1, Sycp2, Taar7e,
Taar8b, Tac2, Taf1c, Taf6l, Tap2, Tapt1, Tasp1, Tbccd1, Tbl3, Tcfl5, Tdrd9, Tekt1, Tent2, Tepsin, Tescl, Tex12, Tex15, Tex30, Them5, Thpo, Tiam1, Timd2, Tk2, Tmc4, Tmed10,
Tmem158, Tmem163, Tmem191, Tmem201, Tmem219, Tmem238, Tmem35b, Tmem50b, Tmub2, Tnfsf10, Topbp1, Tpt1, Traf6, Trim2, Trim43a, Trim43c, Trim63, Trim80, Triobp, Tspan13, Tssc4, Ttc1, Ttl, Ttll12, Tubb4b,
Tulp1, Tyw1, Uba7, Ubr1, Uck2, Ugt2a1, Ugt3a2, Uprt, Urgcp, Vac14, Vdac1, Vnn1, Vps37b, Vps53, Vta1, Was, Wdr19, Wdr90, Wsb1, Xiap, Xpnpep2, Ybx3, Yes1, Zbed6, Zbtb10,
Zbtb11, Zbtb21, Zc3h11a, Zcchc12, Zfhx4, Zfp51, Zfp638, Zfp706, Zfp764l1, Zfp81, Zfp865, Zfp872, Zfp931, Zfp943, Zfp948, Zfp949, Zmynd11, Znrf3, Zrsr2, Zscan21, Zscan5b

Gene set: FOXO3A (mouse)
